Set: Pulmonary edema of mountaineers
Species: Homo sapiens
Database: Enrichr library Rare Diseases AutoRIF Gene Lists
Set type: genes associated with a disease
Resource: https://amp.pharm.mssm.edu/geneshot/

Genes (66):
ACE ACVRL1 ACYP2 ADRB2 AFP AGA AGT AGTR1 AGTR2 ALK ANGPTL4 APOB AQP5 BID BMP2 BMPR2 BNIP3L CFHR4 CFTR CORIN CRP CYBA CYP11B2 EGLN1 EGR1
EIF4ENIF1 EPAS1 FGF10 GNB3 GSTP1 GUCY1A1 GUCY1A2 HAMP HIF1A HMOX1 HP HTT KARS1 KCNJ12 MAL MALL MMP9 MPI MSN NMB NOS3 NOX4 NPS NR3C1 OCLN
OR2A14 OXER1 PAH POLE PVR REN RTEL1 SKI SLC6A4 SULT1A1 TF TIMP3 TNF TTPA VASP VEGFA
